Set: PMC4062953 F1
Species: Homo sapiens
Database: Enrichr library PFOCR Pathways 2023
Study: PMC4062953
Set type: genes read from a pathway figure of a published paper
Resource: https://pfocr.wikipathways.org/

Genes (17):
AKR1C18, CYP11A1, HSD17B3, STS, HSD3B2, SULT2A1, CYP17A1, CYP11B2, HSD3B1, HSD11B1, STAR, SULT2A6, AKR1C3, SULT2A5, HSD11B2, SULT2A4, CYP11B1
